Organism: Homo sapiens
Source: Rat Genome Database disease ontology annotations
Evidence codes: EXP inferred from experiment; IAGP association of genotype and phenotype

Genes annotated directly (2):
- EYA1 (EYA transcriptional coactivator and phosphatase 1): IAGP from ClinVar PMID:25741868
- FTL (ferritin light chain): EXP from CTD; IAGP from ClinVar; IAGP from OMIM; 20 more

Disease: hyperferritinemia-cataract syndrome
A syndrome characterized by elevated circulating levels of ferritin without iron overload and early onset cataracts that has material basis in heterozygous mutation in the iron responsive element in the 5-prime noncoding region of FTL on 19q13.33.
Identifier: DOID:0111256
Synonyms: Bonneau-Beaumont syndrome; dominant hyperferritinemia and cataract; hereditary hyperferritinemia-cataract syndrome; hereditary hyperferritinemia with congenital cataracts; HHCS; HRFTC
Parent terms: is a autosomal dominant disease; is a syndrome; is a cataract; is a Hyperferritinemia
